Macrophage, Epithelium
Homo sapiens, CellMarker 2.0

Cell Ontology: CL:0000235
Papers: Spatiotemporal analysis of human intestinal development at single-cell resolution. Cell 2021 (PMID 33406409) | Airway-Associated Macrophages in Homeostasis and Repair. Cell reports 2020 (PMID 33378665)
Tissue: Epithelium
Condition: normal

Marker genes (9):
- SLC40A1 (solute carrier family 40 member 1): experiment (PMID 33406409)
- HES1 (hes family bHLH transcription factor 1): experiment (PMID 33406409)
- SPP1 (secreted phosphoprotein 1): experiment (PMID 33406409)
- Fcgr1: experiment (PMID 33378665)
- RNASE1 (ribonuclease A family member 1, pancreatic): experiment (PMID 33406409)
- ADGRE1 (adhesion G protein-coupled receptor E1): experiment (PMID 33378665)
- FOLR2 (folate receptor beta): experiment (PMID 33406409)
- FGL2 (fibrinogen like 2): experiment (PMID 33406409)
- CD68 (CD68 molecule): experiment (PMID 33378665)
